GO term: zinc ion transmembrane transporter activity
Species: Canis lupus familiaris
Database: Gene Ontology annotations
Description: Enables the transfer of zinc (Zn) ions from one side of a membrane to the other.
Identifier: GO:0005385
Parent terms: is a transition metal ion transmembrane transporter activity
Child terms with annotated genes: zinc:bicarbonate symporter activity (1); zinc:proton antiporter activity (3)
Aspect: molecular function
Evidence codes: IBA biological aspect of ancestor; IEA electronic annotation; ISS sequence or structural similarity

Genes annotated directly (3):
- SLC30A5 (solute carrier family 30 member 5): enables, IEA; IBA
- SLC30A7 (solute carrier family 30 member 7): enables, IEA; IBA
- SLC39A7 (solute carrier family 39 member 7): enables, IBA; IEA; ISS

Genes annotated directly: enables, IBA; IEA (12):
SLC39A6 SLC39A1 SLC39A8 SLC39A10 SLC30A3 SLC39A13 SLC39A2 SLC39A3 SLC30A8 SLC30A10 SLC39A4 SLC30A1

Genes annotated directly: enables, IEA (10):
- SLC39A12 (solute carrier family 39 member 12)
- SLC30A4 (solute carrier family 30 member 4)
- SLC39A9 (solute carrier family 39 member 9)
- SLC30A9 (solute carrier family 30 member 9)
- SLC30A6 (solute carrier family 30 member 6)
- SLC39A11 (solute carrier family 39 member 11)
- SLC39A5 (solute carrier family 39 member 5)
- TRPM7 (transient receptor potential cation channel subfamily M member 7)
- SLC39A14 (solute carrier family 39 member 14)
- SLC30A2 (solute carrier family 30 member 2)

Further genes annotated to more specific terms (1):
SLC11A1
